Organism: Drosophila melanogaster
Source: Alliance of Genome Resources disease annotations
Evidence codes: IEA electronic annotation

Associated genes (2):
- CG6873 (uncharacterized protein): marker via orthology, IEA based on CFL1 (Hsa)
- tsr (twinstar): marker via orthology, IEA based on CFL1 (Hsa)

Disease: brain compression
A brain disease that is characterized by pressure on the intracranial tissues by an effusion of blood or cerebrospinal fluid, an abscess, a neoplasm, a depressed fracture of the skull, or edema of the brain.
Identifier: DOID:11457
Parent terms: is a Brain Injuries; is a Anatomical Pathological Conditions; is a brain disease
